# abolished protein localization to cell cortex during vegetative growth

Organism: Schizosaccharomyces pombe
Source: PomBase single-locus phenotype annotations

A cell phenotype observed in the vegetative growth phase of the life cycle in which the localization of a protein to the cell cortex does not occur.

Genes whose perturbation gives this phenotype (8):
- orb6 (serine/threonine protein kinase Orb6): orb6-25 (unknown, Not assayed or wild type, microscopy) PMID:12456722
- nda3 (beta-1 tubulin): nda3-KM311 (amino_acid_mutation, Not assayed or wild type, microscopy) PMID:9573052
- scd1 (RhoGEF Scd1): scd1delta (deletion, microscopy) PMID:18328707
- num1 (dynein-anchoring factor Num1): num1-deltaPH (partial_amino_acid_deletion, Not assayed or wild type, microscopy) PMID:16624923
- atb2 (tubulin alpha 2): ban5-3 (unknown, Not assayed or wild type, microscopy) PMID:9573052
- atg24 (autophagy associated protein Atg24): atg24delta (deletion, microscopy) PMID:27737912
- tea1 (cell end marker Tea1): tea1-1 (unknown, Not assayed or wild type, microscopy) PMID:9573052
- pmo25 (mo25 family protein Pmo25): pmo25-2 (amino_acid_mutation, Not assayed or wild type, microscopy) PMID:16325501

Further genes annotated to more specific terms (19):
- cfr1 (CHS5-like protein Cfr1)
- rng10 (protein Rng10)
- sle1 (protein sle1)
- efc25 (Ras guanine nucleotide exchange factor efc25)
- kin1 (MARK/PAR-1 kinase Kin1)
- mod5 (Tea1-anchoring protein Mod5)
- rho1 (Rho family GTPase Rho1)
- bch1 (ChAPs family protein)
- apl3 (AP-2 adaptor complex subunit Alp3)
- tip1 (CLIP170 family protein Tip1)
- peg1 (CLASP family microtubule-associated protein)
- rga3 (Rho-type GTPase-activating protein Rga3)
- mal3 (microtubule-binding protein Mal3)
- apl1 (AP-2 adaptor complex subunit Apl1)
- fic1 (contractile ring-membrane anchor Fic1)
- ras1 (GTPase Ras1)
- rga6 (Rho-type GTPase-activating protein Rga6)
- tea2 (kinesin family plus-end directed microtubule motor Tea2)
- scd2 (Cdc42 GTPase complex scaffold subunit Scd2)

Identifier: FYPO:0000930
Synonyms: abolished protein localisation to cell cortex during vegetative growth; protein localization to cell cortex abolished during vegetative growth
Parent terms: is a abnormal protein localization to cell cortex during vegetative growth; is a abolished protein localization during vegetative growth
Child terms with annotated genes: abolished protein localization to cortical microtubule cytoskeleton during mitotic interphase (1); abolished protein localization to cell cortex, with protein mislocalized to cytoplasm, during vegetative growth (6); abolished protein localization to cell cortex of cell tip during vegetative growth (15); abolished protein localization to cell cortex during meiotic cell cycle (1)
